# PMC6563994 F6

Organism: Homo sapiens
Source: Enrichr library PFOCR Pathways 2023
Set type: genes read from a pathway figure of a published paper
Resource: https://pfocr.wikipathways.org/

Genes (28):
- ENO1B
- HADHA (hydroxyacyl-CoA dehydrogenase trifunctional multienzyme complex subunit alpha)
- BPGM (bisphosphoglycerate mutase)
- KCNA4 (potassium voltage-gated channel subfamily A member 4)
- PCK1 (phosphoenolpyruvate carboxykinase 1)
- PKM (pyruvate kinase M1/2)
- KLK1 (kallikrein 1)
- PFKP (phosphofructokinase, platelet)
- TPI1 (triosephosphate isomerase 1)
- ENO2 (enolase 2)
- PDHA1 (pyruvate dehydrogenase E1 subunit alpha 1)
- ATF4 (activating transcription factor 4)
- PFKM (phosphofructokinase, muscle)
- PIGC (phosphatidylinositol glycan anchor biosynthesis class C)
- PGK1 (phosphoglycerate kinase 1)
- RRP8 (ribosomal RNA processing 8)
- MPC1 (mitochondrial pyruvate carrier 1)
- TAC4 (tachykinin precursor 4)
- ENO1 (enolase 1)
- CPEB4 (cytoplasmic polyadenylation element binding protein 4)
- MYH6 (myosin heavy chain 6)
- PIGQ (phosphatidylinositol glycan anchor biosynthesis class Q)
- GAPDH (glyceraldehyde-3-phosphate dehydrogenase)
- HK1 (hexokinase 1)
- G6PC1 (glucose-6-phosphatase catalytic subunit 1)
- GPI (glucose-6-phosphate isomerase)
- GAPDH-PS15
- LDHC (lactate dehydrogenase C)

Study: PMC6563994
